Organism: Drosophila melanogaster
Source: Alliance of Genome Resources disease annotations
Evidence codes: IEA electronic annotation

Associated genes (1):
- CG32264 (uncharacterized protein): implicated via orthology, IEA based on PHACTR1 (Hsa)

Disease: developmental and epileptic encephalopathy 70
A developmental and epileptic encephalopathy characterized by onset in the first months of life of of epileptic spasms or seizures, hypsarrhythmia on EEG, severely delayed psychomotor development with impaired or absent walking and language skills, and moderate to severe intellectual impairment that has material basis in heterozygous mutation in the PHACTR1 gene on chromosome 6p24.1.
Identifier: DOID:0112206
Synonyms: DEE70; early infantile epileptic encephalopathy 70; EIEE70; PHACTR1-related condition
Parent terms: is a early infantile epileptic encephalopathy; is a autosomal dominant disease; is a developmental and epileptic encephalopathy
